miRNAs involvement in the immune response in sepsis
Homo sapiens, miEAA, miRPathDB WikiPathways mature

microRNAs (27):
hsa-miR-106a-5p hsa-miR-1208 hsa-miR-1234-3p hsa-miR-125a-5p hsa-miR-126-3p hsa-miR-1273h-3p hsa-miR-138-5p hsa-miR-142-3p hsa-miR-143-3p hsa-miR-146a-5p hsa-miR-146b-3p hsa-miR-146b-5p hsa-miR-155-5p hsa-miR-203a-3p hsa-miR-2054 hsa-miR-21-5p hsa-miR-223-3p hsa-miR-23a-3p hsa-miR-3064-3p hsa-miR-34a-5p hsa-miR-451a hsa-miR-4524a-5p hsa-miR-4524b-5p hsa-miR-503-3p hsa-miR-7107-5p
hsa-miR-892b hsa-miR-98-5p
